Lottia gigantea: curated Gene Ontology annotations
Source: UniProt-GOA
Evidence codes: ISS sequence or structural similarity

carbonate dehydratase activity (molecular function, GO:0004089)
- B3A0P2 (Putative carbonic anhydrase 1): enables, ISS

peptidyl-prolyl cis-trans isomerase activity (molecular function, GO:0003755)
- B3A0R0 (Putative peptidyl-prolyl cis-trans isomerase): enables, ISS
